PMC8635809-Table 2.xls-LPS-downregulated-Unnamed 4 IRF6
Homo sapiens, Enrichr library Rummagene transcription factors

Study: PMC8635809
Set type: gene sets mined from supplementary tables of open-access papers
Resource: https://rummagene.com/

Genes (1014):
A2M, AARS1, ABCC4, ABCE1, ABCG2, ACADM, ACAT1, ACAT2, ACOT1, ACOT11, ACOT2, ACOT4, ACOT7, ACOX2, ACP5, ACSM5, ACSS1, ADAMTS15, ADCK1, ADCY1, ADCY3, ADGRA3, ADGRG6, ADK, ADM2,
ADORA1, ADORA2B, ADRA2B, AFAP1L1, AGAP1, AGPS, AHCY, AIFM1, AIMP2, AK5, AKAP1, AKAP6, AKR7A2, AKR7A3, AKR7L, ALAS1, ALDH1A1, ALDH1A2, ALDH1B1, ALDH1L2, ALDH4A1, ALDH5A1, ALK, ALS2CL, AMER1,
AMIGO1, AMZ1, ANAPC7, ANK2, ANKRD63, ANKS6, ANXA11, ANXA2, ANXA2P2, APBA1, APEX1, APOC1, APOC2, APOE, APOO, ARC, ARFGEF3, ARHGAP42, ARHGAP8, ARHGEF26, ARHGEF5, ARMC6, ARMH4, ASIP, ASNS,
ASPHD1, ASPNAT, ASS1, ATAD3A, ATAD3B, ATAD3C, ATF3, ATIC, ATP1A3, ATP1B1, ATP1B4, ATP2B2, ATP5MC3, ATP6V0D2, ATP8A1, ATP8A2, ATP8B1, ATP9A, AXL, B3GALNT1, B3GNT2, B4GALT2, B9D1, BAALC, BACE2,
BAG2, BAG3, BAIAP2, BAMBI, BCAR1, BCAR3, BCKDHB, BDH1, BICD1, BIRC7, BNC2, BOK, BYSL, BZW2, CA2, CADM1, CALHM1, CALU, CALY, CAMK2B, CAMP, CARD11, CARD14, CARS2, CAVIN3,
CBLB, CBR3, CBS, CCDC62, CCDC78, CCDC85C, CCDC86, CCN3, CCNA1, CCNB1, CCND1, CCND2, CCNE1, CCNQ, CCR4, CCSER1, CCT2, CD109, CD27, CD276, CD300LB, CD320, CD36, CD3E, CD52,
CD83, CD9, CDC20, CDC6, CDCA7L, CDH1, CDH23, CDK4, CDK6, CDKN2A, CDKN2B, CDON, CDR2, CDS1, CEBPA, CENPN, CEP126, CEP70, CERS4, CES1, CES1P1, CFD, CHAC1, CHCHD10, CHCHD6,
CHEK1, CHI3L1, CHIT1, CHMP4C, CHRD, CIBAR1, CIRSR, CLIC6, CLMP, CLUH, CLYBL, CMSS1, CMTM8, CNIH3, CNKSR3, COA7, COBLL1, COL22A1, COL27A1, COL5A3, COL6A1, COL6A2, COL8A2, COPRS, COXFA4L2,
CPA6, CPEB1, CPNE6, CPNE9, CRABP2, CRHBP, CRISP3, CROCC2, CRTAM, CSF1, CSPG4, CST6, CSTB, CTDSPL, CTH, CTPS1, CTSG, CTSK, CTSL, CTSV, CXCR5, CYB561A3, CYCS, CYP27A1, CYP4F11,
CYP4F12, CYP4F2, CYP4F3, CYP51A1, CYTL1, DAG1, DAPL1, DBI, DCAF4, DCAF4L1, DCAF4L2, DCBLD1, DCDC2, DCLK3, DCSTAMP, DCXR, DDI2, DDIAS, DDIT4L, DDO, DDX10, DDX31, DEGS2, DENND2B, DENND2C,
DENND5B, DEPTOR, DEXI, DHCR24, DHDH, DHRS11, DHRS3, DHRS9, DIMT1, DIP2C, DIPK1A, DIRAS1, DIRAS2, DMD, DNAH14, DNAJC12, DNAJC6, DNASE1L3, DNASE2B, DNPH1, DOCK3, DOLPP1, DOP1B, DPH2, DPP4,
DPY19L2, DPY19L2P1, DPY19L2P2, DPYSL3, DSP, DST, DTNA, DTX1, DUSP14, DUSP2, DUSP29, DYNC1I1, DYNLT2B, DYRK2, DYRK4, E2F1, EARS2, EBP, ECHS1, EEF1B2, EFR3B, EIF2B3, ELAVL4, ELFN1, ELOC,
ELOVL4, EMP1, ENDOD1, ENTHD1, EPB41L1, EPDR1, EPHA4, EPHB1, EPHX1, EPHX2, EPN2, EPPK1, EPRS1, ERG28, ETNK2, EVL, EXOSC5, EXTL2, EYA2, F2RL3, F3, FA2H, FABP3, FABP4, FABP5,
FABP5P3, FADS2, FAH, FAHD1, FAIM, FAM81A, FARP1, FARSB, FBLIM1, FBP1, FBXL2, FBXO15, FBXO31, FBXW8, FCMR, FDX1, FECH, FGFRL1, FGR, FHL1, FHL2, FKBP7, FMNL2, FN1, FNDC5,
FOXM1, FRK, FRMD4B, FRMPD2, FRMPD2B, FRRS1, FUCA1, FUOM, FXN, FXYD6, FXYD6P3, FZD7, GABRE, GAL, GALE, GALM, GALNT12, GALNT14, GAREM1, GARS1, GATM, GCLC, GCNT1, GCOM1, GCSH,
GEM, GFOD1, GGCT, GINS1, GIPC3, GM2A, GMDS, GNPNAT1, GOLGA7B, GPAT2, GPAT3, GPATCH4, GPC1, GPC3, GPC4, GPD1, GPD1L, GPER1, GPNMB, GPR137C, GPR143, GPR150, GPR153, GPRC5A, GPRC5B,
GPT2, GREM1, GRWD1, GSTM4, GTF2IRD1, GUCY1A1, GUCY2F, GUSB, HABP4, HACD1, HAGHL, HAMP, HDDC2, HES2, HES6, HGH1, HIBCH, HLTF, HM13, HMG20B, HMGCR, HMGCS1, HMGN3, HMOX2, HPCAL4,
HPGD, HPGDS, HR, HS3ST2, HSD11B1, HSD3B7, HSF4, HSPA8, HSPA9, HSPB1, HSPD1, HSPE1, HSPH1, HTR2B, HTR7, HTRA4, IARS1, ICAM4, ID1, IFITM10, IFRD2, IGF1, IGFBP6, IGSF10, IGSF9B,
IL18, IL18BP, IL1RN, IL27RA, IMMP2L, IMP4, INPP4B, INSIG1, IQGAP3, ISM1, ISOC1, ISOC2, ITGA11, ITGA3, ITGA6, ITGAD, ITGB1BP1, ITGBL1, ITPA, ITPKB, IVD, JHY, KALRN, KAZN, KCNA2,
KCNAB1, KCNC4, KCNF1, KCNJ1, KCNJ5, KCNMA1, KCP, KHDRBS3, KIAA0930, KIAA1210, KIAA1549, KIF17, KIF21A, KIF26B, KLF8, KLHDC8B, KLHL13, KLHL29, KLHL30, KLHL32, KLK4, KLRB1, KREMEN2, KRT79, L3MBTL4,
LAMA1, LARGE1, LAYN, LBH, LDHB, LDHD, LDLR, LGALS3, LGALS9, LGALS9B, LGALS9C, LGALSL, LGMN, LGR4, LIMK1, LIPA, LPAR5, LPCAT4, LPL, LRATD2, LRCH1, LRFN4, LRRC75A, LRRN3, LSP1,
LSR, LTA4H, LTBP3, LTF, LY9, MACIR, MACROH2A2, MAFF, MAG, MAK16, MANSC4, MAP1A, MAPRE2, MARS2, MARVELD1, MATK, MBLAC2, MCCC2, MCM6, MCOLN3, ME1, ME3, MELTF, MEP1A, METAP1D,
METTL1, MFHAS1, MFSD12, MFSD2A, MGLL, MGST1, MGST2, MIPEP, MKI67, MLPH, MMAB, MMP2, MNDA, MOSPD1, MPC2, MPND, MPP7, MPPED2, MRC2, MREG, MRGPRF, MRPL12, MRPL15, MRPL24, MRPS25,
MRS2, MRTO4, MSMO1, MSR1, MTAP, MTARC1, MTARC2, MTHFD1, MVK, MYBPH, MYDGF, MYL9, MYO1D, MYOZ1, MYZAP, NANOS1, NAV2, NCAPH, NCOA7, NCS1, NDUFAF2, NDUFAF4, NDUFB9, NEFL, NELL2,
NEO1, NES, NIFK, NINL, NIPAL1, NLE1, NLN, NME1, NME1-NME2, NME2, NME2P1, NME4, NMRK2, NOB1, NOG, NOP16, NOS1AP, NOTCH3, NPAS1, NPM1, NPM3, NPW, NQO1, NREP, NRIP3,
NSG1, NT5M, NUDT10, NUDT11, NUDT19, NUMBL, NUPR1, OCSTAMP, OLFM2, OSBPL6, OSGIN1, OSTC, OTOA, OTUB2, OVOL1, P2RX7, PAICS, PAQR5, PAQR8, PBX3, PCARE, PCCB, PCK2, PCSK6, PDCD1,
PDE3A, PDE3B, PDE6G, PDF, PDIA5, PDLIM4, PEBP1, PEG3, PEMT, PER3, PFAS, PGBD5, PHGDH, PHLDA3, PHOSPHO1, PHYHD1, PIEZO1, PIGR, PIGW, PINX1, PITHD1, PITX1, PKD2L1, PLA2G2D, PLCG1,
PLD3, PLEKHA1, PLEKHF1, PLEKHG5, PLS1, PLXNA1, PMM2, PNMA8A, PNPLA3, POLR1A, POLR1G, POLR2M, POLR3B, POLR3D, POLR3G, PON2, POP1, POU3F1, PPAN, PPAN-P2RY11, PPARGC1B, PPAT, PPFIBP1, PPIC, PPM1E,
PPM1H, PPP1R14B, PPP2R3A, PRADC1, PRCD, PRDX4, PRDX6, PRKACB, PRKAR1B, PROC, PRSS21, PRSS22, PRSS23, PRXL2B, PSAP, PSAT1, PSD3, PSEN2, PSPH, PTGDS, PTPRS, PUM3, PUS7, PVALB, PXDC1,
PYCR1, PYGO1, PYHIN1, QPRT, RAB36, RAB38, RAB40A, RAB40AL, RAB40B, RAB42, RAB6B, RAB7B, RAB9B, RAP1GAP, RAPGEF3, RAPSN, RARRES1, RASAL1, RASGRF1, RASIP1, RASL11A, RASL11B, RAVER2, RBFA, RBM11,
RBM38, RCL1, RCN1, RDH13, REEP1, RET, RGCC, RGMB, RGS1, RGS20, RHBDF1, RHCG, RHOBTB2, RHOF, RILPL1, RND3, RPLP0, RPLP0P6, RPP40, RPS18, RPS6KA2, RRP1, RRS1, RTKN, RTN4R,
RYR1, S100A1, S100A16, SAMD13, SAMD4A, SARDH, SARS2, SBK1, SC5D, SCD, SCFD2, SCG5, SCIMP, SCIN, SDS, SEC14L2, SEL1L3, SELENOP, SEPTIN11, SEPTIN4, SEPTIN5, SERPINF1, SETMAR, SEZ6L2, SFXN4,
SGCG, SGK1, SH3RF3, SHE, SHMT2, SLAMF7, SLC12A2, SLC16A1, SLC16A8, SLC17A9, SLC18B1, SLC1A3, SLC1A4, SLC1A5, SLC22A17, SLC25A38, SLC25A5, SLC26A11, SLC29A1, SLC29A3, SLC30A3, SLC35F2, SLC38A1, SLC38A6, SLC39A11,
SLC40A1, SLC45A3, SLC47A1, SLC47A2, SLC5A6, SLC6A12, SLC6A9, SLC7A1, SLC7A5, SLC9A2, SLC9A7, SLCO4C1, SMAD3, SMAD9, SMYD5, SNAI3, SNED1, SNPH, SORD, SOX13, SOX8, SPARC, SPECC1, SPEG, SPN,
SPOCD1, SPON2, SPP1, SPRY2, SPSB1, SPTBN1, SPTBN2, SQLE, SRCIN1, SRGAP1, SRGAP3, SRM, SRPRB, SRPX, SSR3, ST6GALNAC1, ST6GALNAC4, STAG3, STARD4, STIP1, STRBP, STUM, SUCNR1, SULT1C2, SUMF2,
SYDE2, SYPL2, SYT7, TACR2, TAF4B, TAFA3, TAGLN3, TBC1D10C, TBX1, TBX21, TCN2, TDRD3, TEX14, TFB2M, TFCP2L1, TFEB, THEM6, THNSL1, THRA, THRB, TIE1, TIFAB, TIMCC, TIMM13, TIMM17A,
TIMM8A, TIMP3, TJP1, TLCD1, TLN2, TM4SF19, TMED3, TMEM117, TMEM138, TMEM151A, TMEM163, TMEM192, TMEM201, TMEM217, TMEM217B, TMEM220, TMEM223, TMEM255A, TMEM37, TMEM52, TMEM70, TMEM97, TMIE, TNC, TNFRSF25,
TNFRSF4, TNFSF14, TNFSF8, TNNI2, TOM1L1, TOMM40, TONSL, TOR3A, TP73, TPD52L1, TPPP3, TPSAB1, TPSB2, TRAF4, TRAP1, TRIM16, TRIM16L, TRIM32, TRIM47, TRIM54, TRIM72, TRIM9, TRPM1, TRPV2, TRPV6,
TRUB2, TSKU, TSLIG3A, TSPAN10, TSPAN12, TTC22, TTC27, TTC3, TTLL11, TUBB4A, TXNDC5, TXNRD3, UBASH3A, UBE3D, UCHL1, UCK2, UGT3A1, UGT3A2, UNG, UQCRC2, URB1, USP2, UTP4, VARS1, VASN,
VAT1, VCAM1, VIM, VIPR1, VWF, VXN, WARS1, WDR4, WDR43, WDR74, WFS1, WIPF3, WNT10A, WNT7A, WWC1, WWTR1, XYLB, YARS1, YARS2, YBX1, ZAP70, ZBED3, ZBTB12, ZBTB7C, ZBTB8A,
ZDHHC11, ZDHHC11B, ZHX3, ZNF296, ZNF316, ZNF366, ZNF382, ZNF618, ZNF667, ZNF670, ZNF683, ZNF704, ZNF711, ZNRF3
